Intracellular and membrane
Homo sapiens, Human Protein Atlas

Genes (619):
A4GNT, ABCB6, ABHD18, AC132217.2, ACACB, ACHE, ACP5, ACP6, ACVR1C, ACVRL1, ADAM10, ADAM18, ADAM29, ADAM7, ADAM8, ADGRA3, ADGRB2, ADPGK, AFG1L, AGA, AGR2, AGR3, ALDH9A1, ALPG, ALPI,
ALPL, ALPP, ANGEL1, ANTXR1, ANTXR2, APOL3, ARB2A, ARSA, ARSB, ARSG, ART3, ASAH1, ASAH2, ASTL, ATAT1, B3GALNT2, B3GALT5, B3GLCT, B3GNT3, B3GNT6, B3GNT8, B3GNT9, B4GALNT1, B4GALT1, B4GALT4,
B4GAT1, BACE2, BAG6, BOC, BRINP1, BST1, BTN1A1, BTNL2, C19orf47, C22orf39, C2orf69, C9orf72, CACNA2D1, CADM3, CALR, CALR3, CALU, CASP4, CASP7, CASQ1, CASQ2, CCDC112, CD163L1, CD164, CD177,
CD1E, CD200R1, CD209, CD24, CD300A, CD59, CD63, CD80, CD8A, CD8B, CD9, CDCP1, CDH13, CDH18, CDHR1, CDHR4, CEACAM1, CEACAM8, CELSR1, CERCAM, CES1, CES2, CES3, CFAP65, CHGA,
CHGB, CHIA, CHID1, CHPF2, CHST1, CHST13, CHST6, CHST8, CHST9, CIAO2A, CKMT1A, CKMT1B, CLCA2, CLCA4, CLEC2B, CLEC4M, CMPK1, CNPY2, CNPY3, CNPY4, CNTN1, CNTN3, CNTN4, CNTN5, CNTNAP3,
COASY, COLGALT1, COLGALT2, CORIN, CPE, CPO, CPVL, CRB2, CRELD1, CRELD2, CRIM1, CRLF2, CRYAB, CSF1R, CSF3R, CTBS, CTSA, CTSC, CTSE, CTSF, CTSG, CTSH, CTSK, CTSL, CTSO,
CTSS, CTSV, CTSW, CTSZ, CUBN, CYP17A1, CYP2A13, CYP2A7, CYP2B6, CYP2C18, CYP2C19, CYP2C9, CYP2F1, CYP2J2, CYP2W1, DAG1, DAO, DBH, DDR1, DDX17, DEAF1, DNAJB11, DNAJB9, DNAJC3, DNASE1L1,
DNASE2, DNASE2B, DPEP1, DSCAM, DSE, EDEM2, EDEM3, EFNA2, ELP5, EMCN, ENDOG, ENOX1, ENOX2, ENPP5, ENPP6, ENPP7, EOGT, EPHA10, EPHA3, EPHA7, EPHA8, EPHB2, EPHB6, EPOR, ERLEC1,
ERLIN2, ERN2, ERO1A, ERO1B, ERP27, ERP29, ERP44, EXT2, EXTL2, FABP5, FABP6, FAM237A, FAM24B, FAM78A, FAT1, FCAR, FCRLA, FCRLB, FGFR4, FIBIN, FICD, FJX1, FKBP10, FKBP14, FKBP2,
FKBP7, FKBP9, FLRT2, FLRT3, FNDC4, FNDC5, FOLH1, FOXRED2, FPGS, FRAS1, FSHR, FUCA1, FURIN, FXYD3, GABBR1, GABRA2, GALC, GALNS, GALNT1, GALNT10, GALNT2, GANAB, GARS1, GBA1, GBGT1,
GBP1, GFRA2, GFRA4, GGH, GGT1, GHDC, GLA, GLB1, GLIPR1, GLT6D1, GM2A, GML, GNPTG, GNS, GP6, GPC1, GPC2, GPC4, GPC5, GPC6, GPIHBP1, GPNMB, GPR162, GPX4, GRIA3,
GRIA4, GRIK2, GRM3, GRM5, GSDMD, GUSB, GXYLT1, GYPB, H6PD, HEG1, HEXA, HEXB, HILPDA, HLA-C, HNRNPA2B1, HRC, HS3ST1, HS6ST2, HSP90AB1, HSP90B1, HSPA13, HSPA1A, HSPA5, HSPB6, HYOU1,
ICAM4, ICOS, IDS, IDUA, IFI27L1, IFI27L2, IFI30, IFNLR1, IGFLR1, IGSF1, IGSF21, IL12RB1, IL12RB2, IL13RA1, IL17RB, IL17RE, IL5RA, IL7R, IL9R, ILDR1, ITFG1, ITGA4, ITGA9, ITGB3, JMJD8,
KANSL2, KARS1, KCNIP3, KDR, KIR2DL4, KIRREL2, KIRREL3, KITLG, KREMEN2, LAG3, LARGE2, LEPR, LFNG, LGALS7, LGALS7B, LGMN, LIFR, LILRB1, LIPA, LNPEP, LNX1, LRFN5, LRP1, LRRC32, LY6E,
LY6G6D, LY6H, LYNX1-SLURP2, LYPD1, LYPD2, LYPD4, LYPD6B, MAGT1, MAN2B1, MANEAL, MAP3K9, MCFD2, MDFIC, MDGA1, MEGF10, MELTF, MESD, MEST, METTL9, MFAP3L, MFNG, MGAT5, MIA2, MIER1, MISFA,
MMEL1, MMP27, MPIG6B, MPO, MR1, MRPL32, MRPL55, MSLN, MSRB2, MSRB3, MTTP, MUC15, MUC17, MUC19, MUC2, MUC3A, MYRFL, NAAA, NAGA, NAGLU, NAGS, NDFIP1, NECAB3, NFE2L1, NFE2L3,
NGRN, NINJ1, NLGN1, NLGN3, NLGN4Y, NME3, NPIPB15, NPTXR, NRXN1, NSUN2, NT5E, NTM, NTNG1, NTNG2, NUDT9, NXPE1, NYX, OAS1, ODAM, OLR1, OMG, OPCML, OS9, OSCAR, OSMR,
P3H1, P3H2, P3H3, P3H4, P4HA1, P4HA2, P4HA3, P4HB, PAX2, PCDH15, PCDHGA11, PCYOX1, PDCD6IP, PDF, PDGFRA, PDIA2, PDIA3, PDIA4, PDIA5, PDIA6, PDILT, PDZD11, PDZD2, PET117, PGAM5,
PHB1, PIANP, PIGK, PIGT, PILRB, PKHD1, PLA2G15, PLA2G2F, PLAUR, PLBD1, PLBD2, PLOD1, PLOD2, PLXDC1, PLXNA4, PLXNB1, PMEL, PMEPA1, POFUT1, POFUT2, POFUT4, POGLUT1, POGLUT2, POGLUT3, POMGNT2,
PPIC, PPT1, PPT2, PRAC2, PRCD, PRCP, PRDX4, PRF1, PRKCSH, PRLR, PRRT3, PRRT4, PRSS21, PRSS50, PRSS55, PSAP, PTEN, PTGS1, PTGS2, PTPRC, PTPRCAP, PTPRD, PTPRF, PTPRO, PXDNL,
PXYLP1, QSOX2, RAET1E, RARRES1, RCN1, RCN2, RCN3, RDH11, RDH13, RGL4, RIC3, RNASEH1, RNF150, ROR1, RTN4RL1, RTN4RL2, SAMD1, SCGN, SDCBP, SDF2, SDF2L1, SDF4, SEL1L, SELENOF, SELENOM,
SELENON, SEMA4G, SEMA6D, SERPINB2, SERPINB5, SERPINH1, SGCA, SGSH, SHH, SIAE, SIGLEC1, SIGLEC10, SIGLEC7, SIL1, SLC60A2, SLC8A1, SNCA, SNORC, SPATA6, SPRN, SRL, ST3GAL1, ST3GAL2, ST3GAL3, ST3GAL4,
ST6GALNAC5, ST6GALNAC6, ST8SIA6, STMP1, STX1A, SUMF1, SUMF2, SUSD1, SUSD4, SVEP1, SYCN, TAFA2, TCTN1, TCTN3, TDP2, TGFBR1, THSD1, TIE1, TIMD4, TLR4, TMED4, TMEM108, TMEM119, TMEM25, TMEM52,
TMEM87A, TMEM95, TMEM98, TMPRSS11D, TMX1, TMX3, TNFRSF11A, TOR1A, TOR3A, TPO, TPP1, TPSD1, TPST1, TPST2, TRABD2A, TRABD2B, TREH, TSHR, TTC17, TUB, TULP1, TULP3, TXN, TXNDC12, TXNDC5,
UBXN8, UGGT1, UGGT2, UGT1A10, UGT2B28, UGT2B4, ULBP3, UQCC6, USH2A, USP3, UXS1, VNN1, VPREB1, VPREB3, XDH, XPNPEP2, YBX1, ZNF433, ZPLD1
